GO term: N-sulfoglucosamine sulfohydrolase activity
Species: Bos taurus
Database: Gene Ontology annotations
Description: Catalysis of the reaction: N-sulfo-D-glucosamine + H2O = D-glucosamine + sulfate.
Identifier: GO:0016250
Synonyms: N-sulphoglucosamine sulphohydrolase activity
Parent terms: is a hydrolase activity, acting on sulfur-nitrogen bonds
Aspect: molecular function
Evidence codes: IBA biological aspect of ancestor; IEA electronic annotation

Genes annotated directly (1):
- SGSH (N-sulfoglucosamine sulfohydrolase): enables, IBA; IEA
